ARIPIPRAZOLE LAUROXIL
Homo sapiens, Harmonizome dataset DGIdb Drug Targets 2026

Link: https://dgidb.org/results?searchType=drug&searchTerms=ARIPIPRAZOLE LAUROXIL
Set type: drug
Association: protein-drug associations by data aggregation and curation
Measurement: association by data aggregation

Genes (16):
DAOA TAAR6 ANKK1 SH2B1 RABEP1 CYP3A43 FAAH MC4R HTR1A DRD2 HTR2A HTR1D HTR1B HTR2C HRH1 CYP2D6
